# PMC9948080-Table 1.xls-Sheet1-BACH2 BACH2

Organism: Homo sapiens
Source: Enrichr library Rummagene transcription factors
Set type: gene sets mined from supplementary tables of open-access papers
Resource: https://rummagene.com/

Genes (22):
SYT17 HPGD ITGAL P2RY14 PLA2G4A PDGFRL KCNJ15 ILDR1 CLEC4A PMEPA1 MS4A6A SIRPA P2RY10 DPYD GEMIN6 GLIPR1 NOL11 EXOC6 LGALS1 CD53 MS4A6E FLT3LG

Study: PMC9948080
